negative regulation of ryanodine-sensitive calcium-release channel activity (GO:0060315)
Mus musculus, miEAA, GO Annotations indirect mature

microRNAs (29):
- mmu-miR-344d-3p
- mmu-miR-1a-3p
- mmu-miR-24-3p
- mmu-miR-5125
- mmu-miR-149-5p
- mmu-miR-3064-5p
- mmu-miR-3094-5p
- mmu-miR-19b-3p
- mmu-miR-129-2-3p
- mmu-miR-26a-5p
- mmu-miR-129-1-3p
- mmu-miR-3473c
- mmu-miR-1896
- mmu-miR-344e-3p
- mmu-miR-343
- mmu-miR-425-5p
- mmu-miR-3110-5p
- mmu-miR-410-3p
- mmu-miR-3470a
- mmu-miR-3473b
- mmu-miR-5127
- mmu-miR-301b-3p
- mmu-miR-1981-5p
- mmu-miR-3083-5p
- mmu-miR-340-5p
- mmu-miR-3085-3p
- mmu-miR-150-5p
- mmu-miR-1971
- mmu-miR-34b-5p
